entrainment of circadian clock by photoperiod (GO:0043153)
Homo sapiens, miEAA, GO Annotations indirect mature

microRNAs (737):
hsa-let-7a-2-3p, hsa-let-7a-5p, hsa-let-7b-5p, hsa-let-7c-3p, hsa-let-7c-5p, hsa-let-7d-5p, hsa-let-7e-5p, hsa-let-7f-5p, hsa-let-7g-3p, hsa-let-7g-5p, hsa-let-7i-5p, hsa-miR-100-3p, hsa-miR-100-5p, hsa-miR-101-3p, hsa-miR-103a-2-5p, hsa-miR-103a-3p, hsa-miR-103b, hsa-miR-106a-5p, hsa-miR-106b-5p, hsa-miR-107, hsa-miR-10a-5p, hsa-miR-10b-3p, hsa-miR-10b-5p, hsa-miR-1179, hsa-miR-1184,
hsa-miR-1193, hsa-miR-1199-5p, hsa-miR-1205, hsa-miR-1207-3p, hsa-miR-1207-5p, hsa-miR-1225-3p, hsa-miR-1226-5p, hsa-miR-1227-5p, hsa-miR-1228-3p, hsa-miR-1233-5p, hsa-miR-1234-3p, hsa-miR-1237-3p, hsa-miR-1237-5p, hsa-miR-124-3p, hsa-miR-1247-3p, hsa-miR-1248, hsa-miR-1249-5p, hsa-miR-1252-5p, hsa-miR-1253, hsa-miR-125a-3p, hsa-miR-125a-5p, hsa-miR-125b-1-3p, hsa-miR-125b-5p, hsa-miR-1264, hsa-miR-1266-3p,
hsa-miR-1268a, hsa-miR-1268b, hsa-miR-1273h-5p, hsa-miR-1277-5p, hsa-miR-128-1-5p, hsa-miR-128-2-5p, hsa-miR-1285-3p, hsa-miR-1290, hsa-miR-1296-3p, hsa-miR-1304-3p, hsa-miR-130a-3p, hsa-miR-130b-3p, hsa-miR-130b-5p, hsa-miR-132-3p, hsa-miR-1323, hsa-miR-133a-3p, hsa-miR-1343-5p, hsa-miR-136-3p, hsa-miR-136-5p, hsa-miR-140-3p, hsa-miR-142-3p, hsa-miR-146b-3p, hsa-miR-1470, hsa-miR-148a-3p, hsa-miR-148a-5p,
hsa-miR-148b-3p, hsa-miR-149-3p, hsa-miR-150-3p, hsa-miR-150-5p, hsa-miR-151a-5p, hsa-miR-152-3p, hsa-miR-152-5p, hsa-miR-1539, hsa-miR-154-5p, hsa-miR-155-3p, hsa-miR-15a-5p, hsa-miR-15b-5p, hsa-miR-16-5p, hsa-miR-17-3p, hsa-miR-17-5p, hsa-miR-181a-5p, hsa-miR-181b-5p, hsa-miR-181c-5p, hsa-miR-181d-5p, hsa-miR-1827, hsa-miR-185-5p, hsa-miR-186-3p, hsa-miR-186-5p, hsa-miR-188-5p, hsa-miR-18a-3p,
hsa-miR-18a-5p, hsa-miR-18b-5p, hsa-miR-1909-3p, hsa-miR-190a-3p, hsa-miR-1914-3p, hsa-miR-1914-5p, hsa-miR-1915-3p, hsa-miR-192-5p, hsa-miR-193b-3p, hsa-miR-194-3p, hsa-miR-195-5p, hsa-miR-196a-3p, hsa-miR-197-3p, hsa-miR-1972, hsa-miR-1976, hsa-miR-199a-3p, hsa-miR-199b-3p, hsa-miR-19a-3p, hsa-miR-19b-3p, hsa-miR-200a-3p, hsa-miR-203a-3p, hsa-miR-204-5p, hsa-miR-20a-5p, hsa-miR-20b-5p, hsa-miR-21-5p,
hsa-miR-211-5p, hsa-miR-2110, hsa-miR-2117, hsa-miR-212-3p, hsa-miR-214-3p, hsa-miR-214-5p, hsa-miR-215-5p, hsa-miR-216b-3p, hsa-miR-218-5p, hsa-miR-22-3p, hsa-miR-221-3p, hsa-miR-221-5p, hsa-miR-222-3p, hsa-miR-222-5p, hsa-miR-223-3p, hsa-miR-223-5p, hsa-miR-2276-5p, hsa-miR-2277-3p, hsa-miR-2277-5p, hsa-miR-23b-3p, hsa-miR-24-3p, hsa-miR-2467-5p, hsa-miR-25-3p, hsa-miR-25-5p, hsa-miR-26a-1-3p,
hsa-miR-26a-5p, hsa-miR-26b-5p, hsa-miR-27a-3p, hsa-miR-27b-5p, hsa-miR-28-3p, hsa-miR-28-5p, hsa-miR-2909, hsa-miR-298, hsa-miR-29a-3p, hsa-miR-29b-2-5p, hsa-miR-29b-3p, hsa-miR-29c-3p, hsa-miR-300, hsa-miR-301a-3p, hsa-miR-301b-3p, hsa-miR-302a-3p, hsa-miR-302a-5p, hsa-miR-302b-3p, hsa-miR-302b-5p, hsa-miR-302c-3p, hsa-miR-302d-3p, hsa-miR-302d-5p, hsa-miR-302e, hsa-miR-3065-3p, hsa-miR-3065-5p,
hsa-miR-3074-3p, hsa-miR-30a-5p, hsa-miR-30b-3p, hsa-miR-30b-5p, hsa-miR-30c-5p, hsa-miR-30d-5p, hsa-miR-30e-5p, hsa-miR-3120-3p, hsa-miR-3121-3p, hsa-miR-3124-5p, hsa-miR-3125, hsa-miR-3128, hsa-miR-3129-5p, hsa-miR-3130-3p, hsa-miR-3133, hsa-miR-3134, hsa-miR-3136-3p, hsa-miR-3140-5p, hsa-miR-3141, hsa-miR-3148, hsa-miR-3150a-3p, hsa-miR-3151-5p, hsa-miR-3158-5p, hsa-miR-3160-3p, hsa-miR-3160-5p,
hsa-miR-3162-5p, hsa-miR-3165, hsa-miR-3167, hsa-miR-3175, hsa-miR-3180, hsa-miR-3180-3p, hsa-miR-3183, hsa-miR-3184-5p, hsa-miR-3187-3p, hsa-miR-3188, hsa-miR-3190-5p, hsa-miR-3191-5p, hsa-miR-3195, hsa-miR-3196, hsa-miR-3197, hsa-miR-32-5p, hsa-miR-320e, hsa-miR-323a-3p, hsa-miR-324-5p, hsa-miR-328-5p, hsa-miR-329-3p, hsa-miR-330-3p, hsa-miR-335-3p, hsa-miR-335-5p, hsa-miR-33a-3p,
hsa-miR-33a-5p, hsa-miR-340-3p, hsa-miR-340-5p, hsa-miR-345-3p, hsa-miR-34a-3p, hsa-miR-34a-5p, hsa-miR-34b-3p, hsa-miR-34c-3p, hsa-miR-3529-3p, hsa-miR-3609, hsa-miR-3612, hsa-miR-3614-5p, hsa-miR-3616-3p, hsa-miR-3619-5p, hsa-miR-362-3p, hsa-miR-3620-3p, hsa-miR-3622a-3p, hsa-miR-3622b-3p, hsa-miR-363-3p, hsa-miR-3646, hsa-miR-3662, hsa-miR-3664-3p, hsa-miR-3665, hsa-miR-3666, hsa-miR-3667-5p,
hsa-miR-367-3p, hsa-miR-3671, hsa-miR-3672, hsa-miR-3675-3p, hsa-miR-3689a-3p, hsa-miR-3689b-3p, hsa-miR-3689c, hsa-miR-3689d, hsa-miR-3692-3p, hsa-miR-370-5p, hsa-miR-372-3p, hsa-miR-373-3p, hsa-miR-374a-5p, hsa-miR-375-3p, hsa-miR-377-3p, hsa-miR-378a-3p, hsa-miR-383-3p, hsa-miR-3916, hsa-miR-3924, hsa-miR-3926, hsa-miR-3927-3p, hsa-miR-3929, hsa-miR-3939, hsa-miR-3941, hsa-miR-3942-5p,
hsa-miR-3943, hsa-miR-3944-5p, hsa-miR-3945, hsa-miR-3974, hsa-miR-3975, hsa-miR-410-3p, hsa-miR-411-5p, hsa-miR-423-3p, hsa-miR-423-5p, hsa-miR-424-5p, hsa-miR-425-3p, hsa-miR-4251, hsa-miR-4253, hsa-miR-4260, hsa-miR-4263, hsa-miR-4269, hsa-miR-4271, hsa-miR-4276, hsa-miR-4279, hsa-miR-4281, hsa-miR-4284, hsa-miR-4286, hsa-miR-4295, hsa-miR-4303, hsa-miR-4305,
hsa-miR-4306, hsa-miR-4310, hsa-miR-4313, hsa-miR-4320, hsa-miR-4323, hsa-miR-4325, hsa-miR-4418, hsa-miR-4433a-3p, hsa-miR-4434, hsa-miR-4435, hsa-miR-4438, hsa-miR-4444, hsa-miR-4458, hsa-miR-4468, hsa-miR-4469, hsa-miR-4471, hsa-miR-4474-3p, hsa-miR-4477a, hsa-miR-4478, hsa-miR-4479, hsa-miR-4486, hsa-miR-4487, hsa-miR-4488, hsa-miR-4496, hsa-miR-449b-3p,
hsa-miR-4500, hsa-miR-4503, hsa-miR-4505, hsa-miR-450a-2-3p, hsa-miR-4510, hsa-miR-4514, hsa-miR-4516, hsa-miR-451b, hsa-miR-452-3p, hsa-miR-4524b-3p, hsa-miR-4528, hsa-miR-4529-5p, hsa-miR-4531, hsa-miR-4533, hsa-miR-4534, hsa-miR-454-3p, hsa-miR-4540, hsa-miR-4638-3p, hsa-miR-4643, hsa-miR-4644, hsa-miR-4649-3p, hsa-miR-4650-3p, hsa-miR-4650-5p, hsa-miR-4651, hsa-miR-4653-3p,
hsa-miR-4659a-5p, hsa-miR-4659b-5p, hsa-miR-466, hsa-miR-4667-3p, hsa-miR-4667-5p, hsa-miR-4668-3p, hsa-miR-4668-5p, hsa-miR-4672, hsa-miR-4677-3p, hsa-miR-4682, hsa-miR-4684-5p, hsa-miR-4686, hsa-miR-4692, hsa-miR-4695-5p, hsa-miR-4696, hsa-miR-4697-3p, hsa-miR-4697-5p, hsa-miR-4699-3p, hsa-miR-4699-5p, hsa-miR-4700-5p, hsa-miR-4701-5p, hsa-miR-4703-5p, hsa-miR-4706, hsa-miR-4710, hsa-miR-4714-3p,
hsa-miR-4715-5p, hsa-miR-4716-5p, hsa-miR-4721, hsa-miR-4722-5p, hsa-miR-4723-3p, hsa-miR-4724-5p, hsa-miR-4725-3p, hsa-miR-4728-5p, hsa-miR-4731-3p, hsa-miR-4731-5p, hsa-miR-4735-3p, hsa-miR-4735-5p, hsa-miR-4736, hsa-miR-4742-5p, hsa-miR-4747-5p, hsa-miR-4749-5p, hsa-miR-4753-5p, hsa-miR-4755-3p, hsa-miR-4755-5p, hsa-miR-4760-3p, hsa-miR-4761-3p, hsa-miR-4763-3p, hsa-miR-4768-3p, hsa-miR-4768-5p, hsa-miR-4772-3p,
hsa-miR-4776-3p, hsa-miR-4778-3p, hsa-miR-4781-3p, hsa-miR-4786-5p, hsa-miR-4787-3p, hsa-miR-4787-5p, hsa-miR-4789-3p, hsa-miR-4789-5p, hsa-miR-4793-3p, hsa-miR-4795-5p, hsa-miR-4796-3p, hsa-miR-4797-5p, hsa-miR-4799-5p, hsa-miR-4801, hsa-miR-483-3p, hsa-miR-484, hsa-miR-485-5p, hsa-miR-486-3p, hsa-miR-491-5p, hsa-miR-493-3p, hsa-miR-493-5p, hsa-miR-494-3p, hsa-miR-495-3p, hsa-miR-497-3p, hsa-miR-497-5p,
hsa-miR-498-5p, hsa-miR-4999-3p, hsa-miR-5003-5p, hsa-miR-5004-3p, hsa-miR-5006-3p, hsa-miR-5011-5p, hsa-miR-504-5p, hsa-miR-505-3p, hsa-miR-505-5p, hsa-miR-507, hsa-miR-5087, hsa-miR-5089-5p, hsa-miR-509-3-5p, hsa-miR-509-5p, hsa-miR-510-3p, hsa-miR-510-5p, hsa-miR-512-5p, hsa-miR-513a-5p, hsa-miR-513b-3p, hsa-miR-515-5p, hsa-miR-5186, hsa-miR-5187-3p, hsa-miR-518c-3p, hsa-miR-5193, hsa-miR-5194,
hsa-miR-5196-3p, hsa-miR-5196-5p, hsa-miR-5197-5p, hsa-miR-519a-3p, hsa-miR-519b-3p, hsa-miR-519c-3p, hsa-miR-519d-3p, hsa-miR-519e-5p, hsa-miR-520a-3p, hsa-miR-520a-5p, hsa-miR-520b-3p, hsa-miR-520c-3p, hsa-miR-520d-3p, hsa-miR-520e-3p, hsa-miR-520f-3p, hsa-miR-520f-5p, hsa-miR-525-5p, hsa-miR-526b-3p, hsa-miR-532-3p, hsa-miR-541-3p, hsa-miR-542-5p, hsa-miR-543, hsa-miR-544b, hsa-miR-548a-5p, hsa-miR-548aa,
hsa-miR-548ab, hsa-miR-548ad-5p, hsa-miR-548ae-5p, hsa-miR-548ah-5p, hsa-miR-548ak, hsa-miR-548am-5p, hsa-miR-548ap-3p, hsa-miR-548ap-5p, hsa-miR-548aq-5p, hsa-miR-548ar-5p, hsa-miR-548as-3p, hsa-miR-548as-5p, hsa-miR-548at-3p, hsa-miR-548au-5p, hsa-miR-548ay-3p, hsa-miR-548ay-5p, hsa-miR-548az-5p, hsa-miR-548b-3p, hsa-miR-548b-5p, hsa-miR-548bb-5p, hsa-miR-548c-3p, hsa-miR-548c-5p, hsa-miR-548d-5p, hsa-miR-548e-5p, hsa-miR-548h-5p,
hsa-miR-548i, hsa-miR-548j-5p, hsa-miR-548n, hsa-miR-548o-5p, hsa-miR-548p, hsa-miR-548s, hsa-miR-548t-3p, hsa-miR-548t-5p, hsa-miR-548w, hsa-miR-548y, hsa-miR-552-5p, hsa-miR-555, hsa-miR-557, hsa-miR-5572, hsa-miR-558, hsa-miR-5580-3p, hsa-miR-5582-5p, hsa-miR-5584-5p, hsa-miR-5586-3p, hsa-miR-5587-3p, hsa-miR-559, hsa-miR-5590-5p, hsa-miR-561-3p, hsa-miR-5681a, hsa-miR-5683,
hsa-miR-5684, hsa-miR-5688, hsa-miR-5690, hsa-miR-5692a, hsa-miR-5692b, hsa-miR-5692c, hsa-miR-5693, hsa-miR-5699-5p, hsa-miR-5702, hsa-miR-5703, hsa-miR-571, hsa-miR-576-5p, hsa-miR-5787, hsa-miR-580-5p, hsa-miR-581, hsa-miR-582-5p, hsa-miR-585-3p, hsa-miR-588, hsa-miR-590-5p, hsa-miR-603, hsa-miR-605-5p, hsa-miR-606, hsa-miR-6069, hsa-miR-607, hsa-miR-6077,
hsa-miR-6078, hsa-miR-608, hsa-miR-612, hsa-miR-6124, hsa-miR-6127, hsa-miR-6129, hsa-miR-6130, hsa-miR-6133, hsa-miR-6134, hsa-miR-614, hsa-miR-615-3p, hsa-miR-616-3p, hsa-miR-6165, hsa-miR-619-5p, hsa-miR-622, hsa-miR-623, hsa-miR-636, hsa-miR-638, hsa-miR-642a-5p, hsa-miR-645, hsa-miR-6499-3p, hsa-miR-650, hsa-miR-6500-3p, hsa-miR-6501-3p, hsa-miR-6504-3p,
hsa-miR-6506-5p, hsa-miR-651-3p, hsa-miR-6514-3p, hsa-miR-6514-5p, hsa-miR-6515-3p, hsa-miR-654-5p, hsa-miR-657, hsa-miR-658, hsa-miR-659-3p, hsa-miR-660-3p, hsa-miR-661, hsa-miR-663a, hsa-miR-665, hsa-miR-668-3p, hsa-miR-6715a-3p, hsa-miR-6715b-5p, hsa-miR-6722-3p, hsa-miR-6728-3p, hsa-miR-6730-5p, hsa-miR-6731-5p, hsa-miR-6734-3p, hsa-miR-6734-5p, hsa-miR-6735-3p, hsa-miR-6738-5p, hsa-miR-6748-3p,
hsa-miR-6749-3p, hsa-miR-6750-3p, hsa-miR-6750-5p, hsa-miR-6751-3p, hsa-miR-6751-5p, hsa-miR-6752-3p, hsa-miR-6752-5p, hsa-miR-6756-5p, hsa-miR-6760-5p, hsa-miR-6762-5p, hsa-miR-6763-5p, hsa-miR-6764-5p, hsa-miR-6765-3p, hsa-miR-6765-5p, hsa-miR-6766-5p, hsa-miR-6768-3p, hsa-miR-6768-5p, hsa-miR-6769b-3p, hsa-miR-6770-5p, hsa-miR-6771-3p, hsa-miR-6771-5p, hsa-miR-6776-3p, hsa-miR-6777-5p, hsa-miR-6778-5p, hsa-miR-6779-5p,
hsa-miR-6780a-5p, hsa-miR-6780b-5p, hsa-miR-6782-3p, hsa-miR-6784-5p, hsa-miR-6785-5p, hsa-miR-6793-3p, hsa-miR-6795-3p, hsa-miR-6797-5p, hsa-miR-6799-5p, hsa-miR-6803-5p, hsa-miR-6807-5p, hsa-miR-6808-5p, hsa-miR-6809-3p, hsa-miR-6811-3p, hsa-miR-6812-3p, hsa-miR-6815-3p, hsa-miR-6816-5p, hsa-miR-6821-5p, hsa-miR-6822-5p, hsa-miR-6825-5p, hsa-miR-6827-3p, hsa-miR-6828-3p, hsa-miR-6831-5p, hsa-miR-6832-3p, hsa-miR-6832-5p,
hsa-miR-6833-3p, hsa-miR-6835-5p, hsa-miR-6838-5p, hsa-miR-6840-3p, hsa-miR-6842-5p, hsa-miR-6845-3p, hsa-miR-6845-5p, hsa-miR-6846-5p, hsa-miR-6847-3p, hsa-miR-6848-5p, hsa-miR-6849-3p, hsa-miR-6851-5p, hsa-miR-6858-3p, hsa-miR-6859-5p, hsa-miR-6861-5p, hsa-miR-6862-5p, hsa-miR-6864-3p, hsa-miR-6866-3p, hsa-miR-6867-5p, hsa-miR-6868-3p, hsa-miR-6871-3p, hsa-miR-6873-3p, hsa-miR-6875-3p, hsa-miR-6880-5p, hsa-miR-6882-5p,
hsa-miR-6883-5p, hsa-miR-6884-3p, hsa-miR-6884-5p, hsa-miR-6885-3p, hsa-miR-6885-5p, hsa-miR-6886-3p, hsa-miR-6889-5p, hsa-miR-6890-3p, hsa-miR-6892-3p, hsa-miR-6893-5p, hsa-miR-7106-5p, hsa-miR-7107-5p, hsa-miR-7108-5p, hsa-miR-7110-5p, hsa-miR-7111-3p, hsa-miR-7113-5p, hsa-miR-7150, hsa-miR-7151-3p, hsa-miR-7155-3p, hsa-miR-7156-3p, hsa-miR-7157-5p, hsa-miR-7160-5p, hsa-miR-7162-3p, hsa-miR-744-5p, hsa-miR-759,
hsa-miR-761, hsa-miR-767-3p, hsa-miR-769-5p, hsa-miR-7703, hsa-miR-7856-5p, hsa-miR-7977, hsa-miR-8057, hsa-miR-8059, hsa-miR-8064, hsa-miR-8071, hsa-miR-8073, hsa-miR-8075, hsa-miR-8082, hsa-miR-8085, hsa-miR-8089, hsa-miR-8485, hsa-miR-873-3p, hsa-miR-873-5p, hsa-miR-876-5p, hsa-miR-877-5p, hsa-miR-9-5p, hsa-miR-92a-1-5p, hsa-miR-92a-2-5p, hsa-miR-92a-3p, hsa-miR-92b-3p,
hsa-miR-93-5p, hsa-miR-936, hsa-miR-937-5p, hsa-miR-938, hsa-miR-939-5p, hsa-miR-940, hsa-miR-941, hsa-miR-95-5p, hsa-miR-9500, hsa-miR-98-5p, hsa-miR-99a-5p, hsa-miR-99b-5p
